endoplasmic reticulum
Candida parapsilosis CDC317, Gene Ontology annotations

The irregular network of unit membranes, visible only by electron microscopy, that occurs in the cytoplasm of many eukaryotic cells. The membranes form a complex meshwork of tubular channels, which are often expanded into slitlike cavities called cisternae. The ER takes two forms, rough (or granular), with ribosomes adhering to the outer surface, and smooth (with no ribosomes attached).

Identifier: GO:0005783
Synonyms: ER
Parent terms: is a intracellular membrane-bounded organelle; part of cytoplasm; part of endomembrane system
Child terms with annotated genes: endoplasmic reticulum lumen (1); rough endoplasmic reticulum (1); perinuclear endoplasmic reticulum (8); endoplasmic reticulum subcompartment (33); endoplasmic reticulum protein-containing complex (3)
Aspect: cellular component
Evidence codes: IEA electronic annotation

Genes annotated directly: located in, IEA (18):
AKR1, ALG7, CPAR2_101980, CPAR2_102440, CPAR2_102720, CPAR2_401590, CPAR2_401980, CPAR2_402850, CPAR2_406660, CPAR2_702150, CPAR2_800900, CSH3, CWH43, PMR1, ROT1, SAC1, SEC61, SPF1

Further genes annotated to more specific terms (32):
- ARE2 (sterol acyltransferase)
- CHO1 (CDP-diacylglycerol-serine O-phosphatidyltransferase)
- CHO2 (phosphatidylethanolamine N-methyltransferase)
- CPAR2_107070 (nucleoporin)
- CPAR2_203630 (uncharacterized protein)
- CPAR2_208520 (uncharacterized protein)
- CPAR2_212080 (Zn(2+) transporter)
- CPAR2_212100 (Zn(2+) transporter)
- CPAR2_212980 (diacylglycerol kinase)
- CPAR2_402130 (uncharacterized protein)
- CPAR2_403240 (mannose-ethanolamine phosphotransferase)
- CPAR2_602670 (uncharacterized protein)
- CPAR2_602790 (uncharacterized protein)
- CPAR2_802970 (phosphatidylinositol N-acetylglucosaminyltransferase)
- CPAR2_803070 (Arf family guanine nucleotide exchange factor)
- CPAR2_805730 (uncharacterized protein)
- CPAR2_806600 (uncharacterized protein)
- CWH41 (Cwh41p)
- DPM2 (Dpm2p)
- ERG11 (sterol 14-demethylase)
- ERG9 (bifunctional farnesyl-diphosphate farnesyltransferase/squalene synthase)
- ERO1 (ER oxidoreductin)
- KAR2 (Hsp70 family ATPase)
- LRO1 (phospholipid:diacylglycerol acyltransferase)
- MCD4 (mannose-ethanolamine phosphotransferase)
- OLE1 (stearoyl-CoA 9-desaturase)
- ORM1 (sphingolipid homeostasis protein)
- PMT1 (dolichyl-phosphate-mannose-protein mannosyltransferase)
- PMT2 (dolichyl-phosphate-mannose-protein mannosyltransferase)
- PMT4 (dolichyl-phosphate-mannose-protein mannosyltransferase)
- SEC62 (Sec63 complex subunit)
- SPT14 (phosphatidylinositol N-acetylglucosaminyltransferase)
